Organism: Mus musculus
Source: Enrichr library COVID-19 Related Gene Sets 2021
Set type: gene sets from coronavirus studies: infection signatures, host interactors and screen hits
Resource: https://maayanlab.cloud/covid19/

Genes (437):
Rpl30, Elk4, Dok3, Akap8, Rps5, Ddx5, Spop, Ndufs2, Txndc5, Eif4h, Eif1, Tcf25, Vav2, Rapgef1, Prrc2a, Hp1bp3, Tmem14c, Copa, Selenow, Stk4, Cnn2, Srsf3, Hnrnpk, Cyth1, Acp5,
Smap2, Leng8, Hnrnpc, Stk17b, Atp6v0b, Hmox1, Axl, Zdhhc18, Arf6, Pik3cd, Brk1, Ctsh, Cd19, Mrfap1, Wapl, Prpf4b, Spib, Ppp2r5a, Ash1l, Ccdc88c, Gpbp1l1, Gm2a, Map4k1, Rpl13a, Otulin,
Prkcb, Rplp2, Flna, Stat6, Cd37, Ly6d, Phb2, Bsg, Pcbp2, Tent5c, Rps15, Ppp4c, Alas2, Slc40a1, Lbh, Inpp5d, Aup1, Nfkbie, Itgb1, Hnrnph1, Pnrc1, Anxa6, Ddx6, Prr13, Cox7a2l,
Usp7, Stxbp2, Rpl18, Bnip3l, Jund, Arhgap15, Eef1b2, Zfc3h1, Csk, Ppp1r9b, Emg1, Ivns1abp, Cyb561a3, Vcam1, Diaph1, Rps9, Syk, Rps6, Rnf10, Rpsa, Lsp1, Rbm5, Apbb1ip, Brd2, Ezr,
Arrb2, B4galnt1, Rpl22l1, Map3k1, Rps4x, Eif3f, Csnk2a1, Rasa3, Selplg, S100a4, Fkbp8, Rbm6, Anapc5, Ist1, Ppp1ca, Rpl13, Ddx39b, Kdm5c, Wasf2, Pfdn5, Rpl5, Cd55, Laptm5, Ddit4, S1pr1,
Sltm, Mzb1, Ppp6r1, Rpl36a, Rpl36al, Dgkd, Cxcr4, Chd2, Ccnb1ip1, Psme3, Rps29, Utrn, Sod1, Rps26, Kmt2e, Morf4l1, Traf3ip3, Fchsd2, Rpl10a, Son, Tcf20, Luc7l3, Fgfr1op2, Grk2, Ptp4a2, Cd2,
Eif4a2, Akna, Lck, Ikzf1, Limd2, Rps8, Grap, Atf7ip, Eif4ebp2, Ddx23, Chchd2, Sh3bp5, Clu, Akap8l, Rps27a, Arhgap45, Snrnp70, Hnrnpul2, Dock8, Blk, Nfkbia, Rpl41, Pnisr, Arpc5l, Glud1,
Taf1d, Ccdc88b, Edem1, Polr2a, Myo9b, Odc1, Eif4b, Spn, Actn1, Myo1c, Cd74, Eps15, Ddx17, Btg2, Marco, Arf1, Sun2, Cdk11b, Hnrnpl, Srsf7, Jak1, Rps10, Nfkb1, Tmem131l, Tspan13,
Trir, Gramd1a, Wdfy4, Epn1, Gpx4, Rpl3, Pabpc1, Ddx3x, Sdha, Mknk2, Rpl18a, Setx, Itsn2, Myl6, Gimap8, Rasal3, Gnai2, Pip4k2a, Akap13, Capzb, Cdc42se1, Trim28, Ubtf, Chd4, Pik3r1,
Jchain, Arhgef1, Ifngr1, Ptpa, Ctnnb1, Dennd1c, Chd3, Glul, Lat, Rack1, Ankrd11, Clta, Tra2a, Rpl22, Tle5, Rbm39, Cbl, Selenop, Tmbim6, Jmjd1c, Hvcn1, Stk10, Mcl1, Dnajc7, Notch2,
Fmnl1, Gtpbp2, Sorl1, Csf1r, Limd1, Rpl38, Hnrnpdl, Srsf2, Ugcg, Prpf8, Ehmt2, Nfkb2, Kif21b, Acap1, Fam168b, Ltb, Fnbp1, Acin1, Apoe, Sptan1, Fgd2, Nxf1, Tmsb4x, Adgre5, Rps2,
Cd79a, Rac2, Stx16, Nop53, Rpl37, Uqcrh, Mta2, Gimap1, Arhgdia, Ppp1cc, Crlf3, Cs, Srrm2, Ywhah, Prpf38b, Parp1, Gripap1, Chst3, Cyth4, Rps16, Itpkb, Dnm2, Marcks, Myh9, Wdr26,
Macf1, Mrpl24, Ptk2b, Numa1, Vsir, Sbf1, Pdcd4, Man2b1, Rps13, Ywhab, Eif3k, Arhgap4, Cdc42se2, Rbm3, Rpl37a, Rps3, Pnn, Txnip, Ripor2, Myo1g, Oaz1, Cbx3, Maz, Prkar1a, Esyt1,
Rbck1, Ehbp1l1, Arpc4, Safb, Mlec, Dcaf7, Fam120a, Hectd1, Kmt2d, Fau, Huwe1, Ahnak, Pabpn1, Grb2, Ankrd13a, Ing4, Nsd1, Arid4a, Rsrp1, Plekha2, Rps19, Hnrnpm, Sf3b2, Atf4, Sf1,
Coro1a, Dgka, Atp1b3, Celf1, Cdc42, Tmsb10, Vav1, Cd81, Oga, Tbc1d10c, Rbm25, Slc44a2, Ccnl2, Rpl17, Eif3h, Srsf5, Srrt, Eif5, Pkn1, Clk1, Calm3, Rpl7, Grk6, Klf2, Itga4,
Snn, Eef2, Arhgef18, Ccni, Ciita, Mafb, Dbnl, Slc1a5, Cox4i1, Fam107b, Swap70, Baz2a, Saraf, Cnbp, Hnrnpa0, Ets1, Parvg, Gdi1, Ppp1r15b, Rpl8, Map4k2, Erbin, Zfp36l1, Nrbp1, Hipk1,
Irf2, Itm2c, Sipa1, Dhx16, Rps14, Srsf6, Adcy7, Rpl15, Brwd1, Hnrnpul1, Clk4, Jpt1, Ablim1, Dhx15, Atp2a3, Rplp1, Eef1a1, Safb2, Tpt1, Srsf1, Cmtm6, Ptprcap, Cd72, Rcc2, Itgb7,
Lsm14a, Actr3, Btg1, Igfbp7, Arpc5, Ucp2, Golga4, U2af2, Gpsm3, Itpr3, Gpx1

Gene list: 500 genes down-regulated by MHV-A59 in murine spleen cells from GSE146074 3d
Study: GSE146074
